Organism: Danio rerio
Source: Gene Ontology annotations
Aspect: biological process
Evidence codes: IBA biological aspect of ancestor; IMP mutant phenotype

Genes annotated directly (1):
- ubiad1 (UbiA prenyltransferase domain containing 1): involved in, IMP PMID:23533172; IBA

GO term: vitamin K biosynthetic process
The chemical reactions and pathways resulting in the formation of any of the forms of vitamin K, quinone-derived vitamins which are involved in the synthesis of blood-clotting factors in mammals.
Identifier: GO:0042371
Synonyms: vitamin K anabolism; vitamin K biosynthesis; vitamin K formation; vitamin K synthesis
Parent terms: is a ketone biosynthetic process; is a fat-soluble vitamin biosynthetic process; is a vitamin K metabolic process
